# positive regulation of transcription initiation by RNA polymerase II (GO:0060261)

Organism: Rattus norvegicus
Source: miEAA, GO Annotations indirect mature

microRNAs (5):
rno-let-7a-5p rno-miR-133a-5p rno-miR-146a-5p rno-miR-18a-5p rno-miR-9a-5p
